GO term: estrogen 2-hydroxylase activity
Species: Homo sapiens
Database: Gene Ontology annotations
Description: Catalysis of the reaction: estrogen + reduced [NADPH--hemoprotein reductase] + O2 = 2-hydroxyestrogen + H+ + H2O + oxidized [NADPH--hemoprotein reductase].
Identifier: GO:0101021
Synonyms: oestrogen 2-hydroxylase activity
Parent terms: is a steroid hydroxylase activity; is a oxidoreductase activity, acting on paired donors, with incorporation or reduction of molecular oxygen, reduced flavin or flavoprotein as one donor, and incorporation of one atom of oxygen
Aspect: molecular function
Evidence codes: EXP inferred from experiment; IDA direct assay; IEA electronic annotation

Genes annotated directly (9):
- CYP3A4 (cytochrome P450 family 3 subfamily A member 4): enables, EXP PMID:11555828; IDA PMID:12865317; IEA
- CYP1A2 (cytochrome P450 family 1 subfamily A member 2): enables, IDA PMID:11555828; IDA PMID:12865317; IEA
- CYP19A1 (cytochrome P450 family 19 subfamily A member 1): enables, EXP PMID:22773874; IEA
- CYP2B6 (cytochrome P450 family 2 subfamily B member 6): enables, IDA PMID:12865317; IEA
- CYP1A1 (cytochrome P450 family 1 subfamily A member 1): enables, IDA PMID:11555828; IDA PMID:12865317; EXP PMID:15805301; IEA
- CYP2C9 (cytochrome P450 family 2 subfamily C member 9): enables, EXP PMID:12865317; IEA
- CYP1B1 (cytochrome P450 family 1 subfamily B member 1): enables, EXP PMID:10426814; EXP PMID:11555828; EXP PMID:12865317; EXP PMID:22888116; 2 more
- CYP3A7 (cytochrome P450 family 3 subfamily A member 7): enables, IDA PMID:12865317; EXP PMID:14559847; IEA
- CYP3A5 (cytochrome P450 family 3 subfamily A member 5): enables, EXP PMID:12865317; IEA
